Organism: Homo sapiens
Source: Gene Ontology annotations
Aspect: cellular component
Further genes annotated only to more specific terms: 2190
Evidence codes: IBA biological aspect of ancestor; IDA direct assay; IEA electronic annotation; IMP mutant phenotype; ISS sequence or structural similarity; NAS non-traceable author statement; TAS traceable author statement

Genes annotated directly (32):
- ACTN3 (actinin alpha 3): is active in, IBA | located in, IEA
- ACTN4 (actinin alpha 4): is active in, IBA | located in, IEA
- ARHGAP21 (Rho GTPase activating protein 21): is active in, IBA | located in, IDA
- BBLN (bublin coiled coil protein): located in, IMP PMID:33857431
- CCDC88C (coiled-coil and HOOK domain protein 88C): located in, IDA; IMP PMID:30948426
- CDH1 (cadherin 1): located in, IDA; TAS PMID:17047063; IDA PMID:19038973; IDA PMID:28169360; 1 more
- CDH2 (cadherin 2): located in, IDA; IDA PMID:28169360
- CEACAM1: located in, IDA PMID:8018919; ISS
- CGN (cingulin): located in, IDA; TAS
- CLDN1 (claudin 1): part of, IEA
- CPNE3 (copine 3): located in, IDA PMID:20010870
- CTNNB1 (catenin beta 1): located in, TAS PMID:17047063; IDA PMID:19038973; IDA PMID:20412773
- DLG1 (discs large MAGUK scaffold protein 1): located in, IDA PMID:12857860; IDA PMID:17237226; IEA
- DLG5 (discs large MAGUK scaffold protein 5): located in, IDA; IDA PMID:28169360
- DSG1 (desmoglein 1): located in, IDA PMID:23524970
- DSG3 (desmoglein 3): located in, IDA PMID:22796473
- ERBIN (erbb2 interacting protein): located in, IDA; IDA PMID:23524970; IEA
- F11R (F11 receptor): located in, IDA; TAS
- FER (FER tyrosine kinase): colocalizes with, IDA PMID:12972546
- FERMT1 (FERM domain containing kindlin 1): located in, IDA PMID:17012746
- FERMT2 (FERM domain containing kindlin 2): located in, IDA (part of extravillous trophoblast; part of cytotrophoblast) PMID:30382829
- GJA1: located in, IDA; IDA PMID:29366904; IEA
- KDF1 (keratinocyte differentiation factor 1): is active in, IBA | located in, ISS; IEA
- LIM2 (lens intrinsic membrane protein 2): located in, NAS PMID:2584203
- OCLN (occludin): located in, IDA; IDA PMID:24567356; TAS
- P2RX4 (purinergic receptor P2X 4): located in, IDA PMID:12088286; IEA
- P2RX6 (purinergic receptor P2X 6): is active in, IBA | located in, IDA PMID:12088286
- PARD3: located in, IDA; TAS
- PTPRR (protein tyrosine phosphatase receptor type R): is active in, IBA | located in, IDA
- RTN4 (reticulon 4): located in, IDA PMID:21183689
- TBC1D2 (TBC1 domain family member 2): located in, IDA PMID:20116244
- TJP1: located in, IDA; IDA PMID:28169360; TAS

Genes annotated directly: located in, IDA (88):
- CRB3
- DSC3 (desmocollin 3)
- AQP4 (aquaporin 4)
- MARVELD2 (MARVEL domain containing 2)
- MPP7 (MAGUK p55 scaffold protein 7)
- PLEKHG6 (pleckstrin homology and RhoGEF domain containing G6)
- AGER (advanced glycosylation end-product specific receptor)
- DSG2 (desmoglein 2)
- CLDN2 (claudin 2)
- PATJ
- MAGI1 (membrane associated guanylate kinase, WW and PDZ domain containing 1)
- TCAF2C (TRPM8 channel associated factor 2C)
- POPDC1 (popeye domain cAMP effector 1)
- DPEP1 (dipeptidase 1)
- GJB3
- EPB41L2 (erythrocyte membrane protein band 4.1 like 2)
- SLC16A10 (solute carrier family 16 member 10)
- TJP2
- CGNL1 (cingulin like 1)
- SRC (SRC proto-oncogene, non-receptor tyrosine kinase)
- CDH6 (cadherin 6)
- PLEKHA7 (pleckstrin homology domain containing A7)
- CCDC85C (coiled-coil domain containing 85C)
- LSR (lipolysis stimulated lipoprotein receptor)
- NHSL3 (NHS like 3)
- ABCA7 (ATP binding cassette subfamily A member 7)
- GJB6
- PAK4 (p21 (RAC1) activated kinase 4)
- TIAM1 (TIAM Rac1 associated GEF 1)
- DTNA (dystrobrevin alpha)
- PTPRK (protein tyrosine phosphatase receptor type K)
- PALS1 (protein associated with LIN7 1, MAGUK p55 family member)
- LPP (LIM domain containing preferred translocation partner in lipoma)
- SCRIB
- CHRNB4 (cholinergic receptor nicotinic beta 4 subunit)
- CTNNA1 (catenin alpha 1)
- GID8 (GID complex subunit 8 homolog)
- EPB41L3 (erythrocyte membrane protein band 4.1 like 3)
- CLCA2 (chloride channel accessory 2)
- HYCC2 (hyccin PI4KA lipid kinase complex subunit 2)
- TJP3
- CDH17 (cadherin 17)
- CLDN3 (claudin 3)
- PTPRJ (protein tyrosine phosphatase receptor type J)
- MICALL1 (MICAL like 1)
- VASP (vasodilator stimulated phosphoprotein)
- SLC2A12 (solute carrier family 2 member 12)
- NEU1 (neuraminidase 1)
- TBC1D24 (TBC1 domain family member 24)
- NLGN3 (neuroligin 3)
- JUP
- ATP23 (ATP23 metallopeptidase and ATP synthase assembly factor homolog)
- AFDN
- EPHA2 (EPH receptor A2)
- PDPN (podoplanin)
- HCAR2 (hydroxycarboxylic acid receptor 2)
- SLCO4A1 (solute carrier organic anion transporter family member 4A1)
- C11orf52 (chromosome 11 open reading frame 52)
- CLDN7 (claudin 7)
- PARD6A
- CDC42SE1 (CDC42 small effector 1)
- MLKL (mixed lineage kinase domain like pseudokinase)
- PKP3 (plakophilin 3)
- TP53BP2 (tumor protein p53 binding protein 2)
- IRF2 (interferon regulatory factor 2)
- DSP (desmoplakin)
- FBLIM1 (filamin binding LIM protein 1)
- ARVCF (ARVCF delta catenin family member)
- CLDN9 (claudin 9)
- AMOT (angiomotin)
- HLA-DPB1 (major histocompatibility complex, class II, DP beta 1)
- CLDN11 (claudin 11)
- SMAGP
- MAGI3 (membrane associated guanylate kinase, WW and PDZ domain containing 3)
- ABCC1 (ATP binding cassette subfamily C member 1 (ABCC1 blood group))
- PKP2 (plakophilin 2)
- SLC16A1 (solute carrier family 16 member 1)
- TCAF2 (TRPM8 channel associated factor 2)
- SLC7A2 (solute carrier family 7 member 2)
- EGFR (epidermal growth factor receptor)
- RGS19 (regulator of G protein signaling 19)
- WDR1 (WD repeat domain 1)
- GJB4
- CXADR
- MFAP3L (microfibril associated protein 3 like)
- SLC9A2 (solute carrier family 9 member A2)
- NHS (NHS actin remodeling regulator)
- SLIT3 (slit guidance ligand 3)

Genes annotated directly: located in, IEA (21):
ADD1, ADGRB1, APC, BMPR2, CASK, CLDN19, CLMP, CRB2, CTTN, DLG2, DMD, HMCN1, HMCN2, ITGA5, JCAD, LIMK1, LRRC7, PTK2B, STRN, XIRP1, XIRP2

Genes annotated directly: is active in, IBA (14):
ACTN1, ACTN2, EPPK1, IGSF21, IQCJ-SCHIP1, PTPN5, SCHIP1, SPTA1, SPTAN1, SPTB, SPTBN1, SPTBN2, SPTBN4, SPTBN5

Genes annotated directly: located in, TAS (6):
- ARHGEF18 (Rho/Rac guanine nucleotide exchange factor 18)
- CLDN5 (claudin 5)
- LCP1 (lymphocyte cytosolic protein 1)
- PRKCZ (protein kinase C zeta)
- RAB13 (RAB13, member RAS oncogene family)
- RHOA (ras homolog family member A)

Genes annotated directly: located in, IDA; IEA (8):
LNX1, PKP4, ITGB4, IQGAP1, PCDH7, CDH3, PARD3B, PCDH1

Genes annotated directly: located in, ISS; IEA (7):
- KCNA1 (potassium voltage-gated channel subfamily A member 1)
- TENM2 (teneurin transmembrane protein 2)
- DLG4 (discs large MAGUK scaffold protein 4)
- CDH5 (cadherin 5)
- KDR (kinase insert domain receptor)
- AMOTL2 (angiomotin like 2)
- RAP1A (RAP1A, member of RAS oncogene family)

GO term: cell junction
A cellular component that forms a specialized region of connection between two or more cells, or between a cell and the extracellular matrix, or between two membrane-bound components of a cell, such as flagella.
Identifier: GO:0030054
Parent terms: is a cellular anatomical structure
Child terms with annotated genes: synapse (1675); anchoring junction (896)
